Bolwig's organ morphogenesis (GO:0001746)
Drosophila melanogaster, FlyEnrichr library GO Biological Process 2018

Set type: genes annotated to a Gene Ontology biological process

Genes (9):
- ato (atonal)
- beat-Ia (beaten path Ia)
- eya (eyes absent)
- Fas2 (Fasciclin 2)
- hh (hedgehog)
- ptc (patched)
- smo (smoothened)
- so (sine oculis)
- tll (tailless)
